Organism: Rattus norvegicus
Source: Gene Ontology annotations
Aspect: molecular function
Evidence codes: IBA biological aspect of ancestor; IDA direct assay; IEA electronic annotation; ISO sequence orthology; ISS sequence or structural similarity

Genes annotated directly (1):
- Mboat4: enables, IDA PMID:18443287; ISS; IBA; IEA; 1 more

GO term: serine O-acyltransferase activity
Catalysis of the reaction: a fatty acyl-CoA + L-seryl-[protein] = CoA + O-fatty acyl-L-seryl-[protein].
Identifier: GO:0016412
Parent terms: is a acyltransferase activity, transferring groups other than amino-acyl groups
